# rno-miR-18a-3p

Organism: Rattus norvegicus
Source: miRDB v6.0
Method: targets predicted by MirTarget, scored from 50 to 100; a score above 80 is most likely real

Predicted targets, score 80 to 90 (21):
- Klf9 (KLF transcription factor 9)
- Cited2 (Cbp/p300 interacting transactivator with ED-rich tail 2)
- Dennd1a (DENN domain containing 1A)
- Ehd4 (EH-domain containing 4)
- Uck1 (uridine-cytidine kinase 1)
- Atpsckmt (ATP synthase c subunit lysine N-methyltransferase)
- Ccs (copper chaperone for superoxide dismutase)
- Slc24a2 (solute carrier family 24 member 2)
- Csnk1d (casein kinase 1, delta)
- Afdn (afadin, adherens junction formation factor)
- Timp2 (TIMP metallopeptidase inhibitor 2)
- Cbx7 (chromobox 7)
- Atrn (attractin)
- Zc3h10 (zinc finger CCCH type containing 10)
- Nbl1 (NBL1, DAN family BMP antagonist)
- Zbtb3 (zinc finger and BTB domain containing 3)
- Pdp1 (pyruvate dehydrogenase phosphatase catalytic subunit 1)
- Srpx2 (sushi-repeat-containing protein, X-linked 2)
- Anks3 (ankyrin repeat and sterile alpha motif domain containing 3)
- Usp54 (ubiquitin specific peptidase 54)
- Sertad3 (SERTA domain containing 3)

Predicted targets, score 90 to 100 (7):
- Rhobtb2 (Rho-related BTB domain containing 2)
- Zfp637 (zinc finger protein 637)
- Brd8 (bromodomain containing 8)
- Rassf3 (Ras association domain family member 3)
- Rsl1d1 (ribosomal L1 domain containing 1)
- Klf5 (KLF transcription factor 5)
- Gys1 (glycogen synthase 1)

Transcript models since retired from RefSeq, score 80 or more (2):
NM_001329199 NM_053484
